microRNA set: organelle transport along microtubule
Species: Mus musculus
Database: miEAA, miRPathDB GO Biological process mature

microRNAs (1):
- mmu-miR-16-5p
